CTB-55O6.12
Homo sapiens, miEAA, NPInter mature

microRNAs (15):
hsa-miR-6893-3p, hsa-miR-490-3p, hsa-miR-370-3p, hsa-miR-371a-3p, hsa-miR-346, hsa-miR-296-3p, hsa-miR-1224-3p, hsa-miR-3529-5p, hsa-miR-373-3p, hsa-miR-3184-3p, hsa-miR-199a-5p, hsa-miR-152-3p, hsa-miR-532-3p, hsa-miR-423-5p, hsa-miR-199b-5p
